# regulatory ncRNA-mediated gene silencing

Organism: Bos taurus
Source: Gene Ontology annotations
Aspect: biological process
Further genes annotated only to more specific terms: 349
Evidence codes: IBA biological aspect of ancestor; IEA electronic annotation; ISS sequence or structural similarity

A process in which an regulatory non-coding RNA molecule reduces expression of target genes. This can occur pre-transcriptionally by assembly of heterochromatin and prevention of transcription or co- or post-transcriptionally by targeting RNAs for degradation or by interfering with splicing or translation. This process starts once the inhibitory RNA molecule has been transcribed, and includes processing of the RNA such as cleavage, modifications, transport from the nucleus to the cytoplasm, loading onto the RISC complex, and the effect on transcription or translation.

Genes annotated directly (6):
- PIWIL1 (piwi like RNA-mediated gene silencing 1): involved in, IBA
- MAEL (maelstrom spermatogenic transposon silencer): involved in, ISS
- CNOT7 (CCR4-NOT transcription complex subunit 7): involved in, ISS; IEA
- PABPC1 (poly(A) binding protein cytoplasmic 1): involved in, ISS
- FKBP6 (FKBP prolyl isomerase family member 6 (inactive)): involved in, IEA; ISS
- PIWIL3 (piwi like RNA-mediated gene silencing 3): involved in, IBA

Genes annotated directly: involved in, IEA (8):
- AGO2 (argonaute RISC catalytic component 2)
- AGO3 (argonaute RISC catalytic component 3)
- CNOT3 (CCR4-NOT transcription complex subunit 3)
- EXD1 (exonuclease 3'-5' domain containing 1)
- PIWIL2 (piwi like RNA-mediated gene silencing 2)
- SND1 (staphylococcal nuclease and tudor domain containing 1)
- TNRC6B (trinucleotide repeat containing adaptor 6B)
- TRIM71 (tripartite motif containing 71)

Identifier: GO:0031047
Synonyms: RNA-dependent gene silencing
Parent terms: is a negative regulation of gene expression
Child terms with annotated genes: regulatory ncRNA-mediated heterochromatin formation (14); regulatory ncRNA-mediated post-transcriptional gene silencing (314); regulatory ncRNA processing (43); RISC complex assembly (7)
